# H4K5ac_H1 (part 2 of 2)

Organism: Homo sapiens
Source: Harmonizome dataset Roadmap Epigenomics Histone Modification Site Profiles
Set type: histone modification site profile
Association: gene-histone modification site profile associations by modification of histone near gene in cell or tissue
Measurement: histone DNA-binding by ChIP-seq

Genes, continued:
GOLIM4, AURKAIP1, SLC66A1, ZPR1, FAM169A, ZC3HC1, GOLGA7, TRMO, CEP57, SULT1A2, PAQR8, PDHA1, HAPSTR1, PRMT1, IRF6, TXNIP, FOXD3, FOXN2, EEF1G, WDR75, ZNHIT3, DIS3L2, DIMT1, SOCS6, CDK5RAP1,
C8orf33, EDC4, PCSK4, TIGD7, HNRNPDL, ZNF385D, BLOC1S2, CBY1, LPP, PDXP, RASA1, MTMR14, RTF1, CD68, COQ2, ANKS3, SSX2IP, SMPD4, FAM131A, ARPIN-AP3S2, ACTR3, PKIB, VPS33B, LOC113230, RSRP1,
RNF2, ACOT13, TMEM131, LYRM7, THAP7-AS1, EMC1, ERO1A, BCKDHA, WFIKKN1, KLHL8, TRIML1, SLC25A51, KNL1, ZNF879, SLC35E1, POFUT4, MEST, GLTP, ZNF260, MIR4715, SPMIP4, COPS9, PRKCD, MRPS10, CCDC121,
NSUN3, FNDC3A, TRAPPC14, MRPL18, SNX24, ZNF793, ABCD3, TMC2, VPS45, UBR7, KMT2C, ZNF564, VPS72, POLR2H, RHOJ, HTRA2, MVB12A, SBDS, PARK7, TRIM68, RAB4B-EGLN2, EIF2D, PXDNL, C8orf44-SGK3, MAPKAPK5-AS1,
NEIL2, HCN1, PIGN, CATSPER2P1, NDUFB2, CAT, ATP2C2, PDIA3, GSTK1, STX4, TNIP2, ELAC1, PLCG1, TEDC2, TGOLN2, RAB5A, TRIM52, COQ9, PTPN11, PIEZO1, CISD2, PHETA2, CCNI, TCP11L1, PRPF3,
LYSMD1, GON4L, MTUS1, UNC50, GPM6B, PARP4, RWDD2A, PTPMT1, CPS1, ZRANB1, DARS1, TXLNA, FAAP24, DHX15, FBXL18, EHD1, LOC284080, C6orf141, PCDHB14, RASSF3, UBE4B, PC, ZFP69B, ING4, EXOC4,
NHLRC1, KANSL2, ZNF57, CCNYL1, PTCHD4, MEMO1, ZSCAN21, MRPL15, STXBP4, ZNHIT6, HNRNPA3, IKBIP, CAPRIN2, PRDX3, HNRNPF, SBF1, SEC22C, CTU1, MAPKBP1, ADGRL1, CZIB, MED24, RAB5C, ASB7, DARS2,
LINS1, PQBP1, SLC30A1, MXD4, FAM204A, ANKMY2, SLCO4A1, ZNF622, CARINH, KIF4A, SRGAP1, TTC7A, PHB2, CHKB-CPT1B, SPECC1, TSC1, TSGA10, FBXO30, EIF4A3, C10orf88, RNF215, RGL1, SNCG, SRPK1, GCA,
RORA, POLL, PIANP, ZNF438, SIK3, SLC35A1, SLC25A18, RTN4R, HAUS8, SLC52A2, POMT1, SCAF1, CENATAC, MIR4308, MRPL54, MIR423, SLC25A53, MAPK1, SNORD50B, RFPL3, CLCN6, SIRT2, MIX23, EXTL1, VKORC1,
ZNF575, RIC1, LOC730101, SUSD6, RIMOC1, VPS29, TXNL4A, FBXW8, RBM10, NIP7, TMEM80, SMG1, ZNF821, SYNE4, CNEP1R1, MRPS17, CRIP3, DYNLT2B, OVOL2, APLP2, NUS1, LOC257396, DTNBP1, IFNAR1, SFMBT1,
FAM114A2, SHF, MRPL4, SUMO1, FBXW9, UBE2D3, GLMN, DRG1, ZDHHC5, PNO1, MIR548C, DSEL, MASTL, PCSK9, ATG5, DDX41, SLC36A4, TTF2, SNHG11, C5orf34, MSL1, GNL3, BRF2, NFU1, CD109,
ROBO2, NEK2, SNRPD3, CMC4, BTD, NEDD8-MDP1, WTIP, KIF24, ROPN1L, ZDHHC20, MASP1, SUPT5H, MRPL11, UFSP2, KPNA5, PTPDC1, EXD3, FAAH2, YLPM1, TOMM40, SLC25A13, KMT2A, ZMPSTE24, PRKCZ, FAM86C1P,
PMS2P3, THEMIS2, RAD52, SIVA1, KCNK6, MICU3, ARMCX4, HDAC6, DLX4, NOP58, TMEM69, LRRC75A, STIL, ERICH1, FBXL19-AS1, PPP4R1L, PTP4A2, OSTF1, ERVMER34-1, TMEM150A, EDA, RAB3IP, CORO1C, ARPC5, PROCR,
PPP3CA, UBL4A, ATP5PB, IRF1, HP1BP3, FAM168A, SEC14L1, CYBC1, RHEB, CMKLR2, ATG14, SLC27A4, HEXA, SMTN, VPS26C, SPOUT1, RUSC2, PRMT2, ANKZF1, CKMT2, SLC9A6, BRCA2, ROMO1, SLC35F5, ZNF718,
RBBP9, TUBGCP4, FLII, CACTIN, ACO2, APLF, SENP1, SH3PXD2B, ATP6V0E1, ILKAP, TRAPPC6B, PSME3, FBXO38, CCDC38, COQ10B, CCNA2, ST7-OT4, NDRG3, ITGB8, BRD8, SETDB2, NANP, DSN1, DECR1, FLAD1,
ALDH1B1, LRRC25, TOM1L1, TMEM116, CANT1, MAN2B2, CAPS2, AGBL2, PLEKHM3, ANO7, CENPP, USF1, LMBR1L, TTLL12, SYNRG, SDHAF1, ZNF765, PCNP, HS1BP3, DHX35, PWP2, XRN1, RPN2, PLEKHG3, ZNRF3,
RTN4RL1, FBXO31, CYRIB, RPL26L1, TTLL4, RBM28, DYNC1I2, IL4I1, TYK2, RAE1, GMNN, PURG, PCGF3, MRPS6, KDF1, INTS14, EIF1AX, PSMB1, ORC1, MIR3960, DRAP1, CAMK4, ANGEL2, TRIM61, ZNF197,
ACAP2, CHMP1A, ERN1, MED19, LOC728752, SMIM7, PPP6R3, CNOT4, PMS2P4, LOC100507462, JMJD7-PLA2G4B, MOCS1, MIR214, PDCL3, OIP5-AS1, KCTD11, TMEM70, SNX18, RNF135, CFLAR-AS1, ARMC2, TTLL10, HSPA4L, CDKAL1, APPL1,
TCP1, HINFP, RAD51, DHFR, CTPS2, PRPF40A, TRHDE, TYW2, MRPL23, ENPEP, GMFB, EFCAB7, AAGAB, INO80B-WBP1, MIR193B, OVCA2, FBXL17, C1orf210, EXOC3-AS1, LDHB, B3GNT9, DUSP6, C16orf46, THRAP3, UTP15,
HCFC1, NAPA, UBA2, GRPEL1, RPL23A, NUCB2, AREL1, LRRC58, PIKFYVE, BIRC2, SHROOM4, C19orf47, LARP1, TFG, NRF1, LCTL, HIGD2A, CCT6A2P, RAB1B, MRPL24, KHDC4, SP2, CACYBP, ZNF610, TEFM,
DENND10, SLC39A9, TAOK2, THEM4, CCDC63, CCDC83, MOSPD2, POLE3, IFT57, SLC7A2, DGCR8, RB1, THAP8, VAMP8, COMMD8, TMEM126B, NRDE2, LOC100289561, TRIP13, RBPJ, MAP2K7, AR, PFKL, ATP6V1E1, HADHA,
PPAN, RBM26-AS1, KLHDC2, SEPHS2, CORO1B, SLF2, CARD6, RBM14, ARHGEF1, C8orf44, LIG4, ELP4, SYNE2, TNFAIP8, VPS26B, SLC5A3, NUDT2, SLC25A40, KLC3, S100A1, MYH10, CTNND2, GNPNAT1, SAMD4B, UEVLD,
SPCS2, PLCXD1, GSDMD, TCOF1, LRRC46, LPAR4, SNX14, TMEM8B, NR1D2, NECAP2, ERLIN2, METTL15, RAB19, TIGD1, WWTR1-AS1, RPS7, PTPA, CLEC2B, GAPVD1, ZNF74, C9orf72, CHCHD3, KLF11, DPH3, MRM2,
HIP1R, DDX55, MRPS24, CHMP3, NAGK, MCF2L2, ZNF502, USP35, SASH1, ZNF174, CREM, CAPN15, KLHL23, ELP3, FGFR4, PSMA2, WBP1L, HMGB2, SPEG, CFAP92, SMARCA2, ZNF253, HES1, CACTIN-AS1, RNMT,
ADAM17, SLC12A8, TAPBPL, TBX6, CFAP20, TCTN3, VTI1A, FUBP3, ELAVL1, ZFP36, NOTCH2, TMEM183A, MICAL1, IFNLR1, MSRB3, LEPROTL1, CFAP61, RAB3GAP1, ZKSCAN7, SMARCD1, ZNF586, ZNF677, KCNN2, FICD, HCG11,
MED4, TRMT11, MIR130A, AVEN, CRISPLD1, PPCS, KRIT1, THY1, CMSS1, SDHAF4, LARP4, PNPLA4, CNOT7, BPHL, KCNIP2, SNORA21, COPS8, BRIP1, TAF10, ZNF235, BCO1, ATP5MC1, CCAR1, IBTK, KRTAP5-6,
UBE2R2, SERTAD2, PRKDC, TRIM11, WASF1, ODAD1, AGO4, TOP1, IFI30, GAK, UGGT1, ITM2A, LSAMP, BIN1, NTAQ1, PPP4R3B, FOXP4, LRPPRC, MCM8, LYSET, KCTD5, PPIL4, ZNF165, HAP1, TOGARAM1,
SSR3, ANGEL1, GTF3C1, HTATSF1, GAS2L1, CFAP91, RSRC1, RPL39, TBC1D10A, PRSS22, ERLIN1, TMEM158, MOGAT3, ZFP28, SNX4, CAB39L, ARNT2, POLA2, ERV3-1, MPP3, LAMTOR5, LRPAP1, PGAM5, RCN3, PEX1,
FANCD2, MIR2861, SMG6, BANF2, PRPSAP1, CLCN2, G2E3, ACTR1B, CETN2, CDK9, HTT-AS, ZNF790, FRA10AC1, FNDC11, ABHD6, COP1, XAF1, SLC7A8, CEP44, FAM86DP, ODR4, TPST2, DDX11, KARS1, KCNN4,
C11orf65, RB1CC1, KCTD7, RNF8, DEPDC1, POLE, MIR4774, LARS1, NIPSNAP3B, CPT1C, SLC9A1, C11orf68, RMRP, MCRIP2, CNOT1, NAGLU, FZD2, ARCN1, DNM1L, RGS17, CHRNA5, ARL2-SNX15, FBXL7, DIPK1A, SNORD78,
NUP43, RUVBL1, ZNF134, SNX15, MRPL12, TMEM9, SYAP1, UTP4, GSTM4, GPR132, HDAC8, TTPAL, EXTL2, DZIP3, UPF3B, TSPAN3, UBAC1, SLC35E2B, PTPN9, SLC71A2, ZNF443, PPFIBP1, ERCC6L2-AS1, ZNF561, DNTTIP1,
KCTD3, SEC22A, PLEKHA2, DNAL4, PLPP6, ORC6, WDR27, SMURF2, PRH1-PRR4, ARID3A, NDC1, BRAF, PPP2R5A, L2HGDH, RARA, MYBL1, DDHD1, FZD9, CPAP, SNORD18A, POFUT1, SLC39A11, PHLDB3, UPRT, TMEM35B,
STAG3L4, TSG101, CCND3, ZFY, USP19, ATPSCKMT, GSK3B, PCOLCE2, RBFA, HK2, CUL5, YRDC, SEL1L, ARMC9, ACCS, EMB, B4GALT1, WFDC3, ERAL1, PCBP1, SFR1, SELENOK, CBLL1, GBA1LP, ZNF7,
HPSE, CFAP36, C1orf220, COQ7, CYB5R5, PAAF1, NFKBIZ, RHOH, HMCN1, DHRS1, PROSER1, ABAT, TMEM14C, UGGT2, TERF2IP, TSPAN5, IFT27, B3GLCT, ATP5MK, RUFY2, DMC1, GATC, COXFA4, SLC35F2, PRPF40B,
TBC1D19, HSPA14, HAGH, PLPBP, WDR12, PPP3CC, XRCC2, TMEM167A, ALG12, FAM185A, HSPA9, RBM45, SCO1, ATG7, CRYBB2P1, CHST2, METAP1D, DAPK3, CASP10, ZHX2, TST, TMF1, TRIM41, MANBA, SLC33A1,
CDC25A, AMZ2P1, SLC66A3, MTCP1, ZRANB3, NECAP1, STRAP, WDFY3-AS2, CMTR1, CMTM4, SFXN4, BTRC, LOC100505658, PPM1L, EDEM1, SNX17, LOC644656, KIF20A, YJU2B, GTF2E1, SUCLG2, PEX39, HIF1AN, ZNF112, ELAVL2,
ALG3, HAUS3, PRDM10, DNAJC14, LRRC8C-DT, SAP18, NME7, LINC00467, SWT1, SMIM5, TUFM, LINC01465, SLC35G2, ELP1, EBI3, SLC15A4, SARS2, TUBG1, HACL1, POLR3K, PSD3, SLITRK4, NDUFS3, NUP188, MPST,
ANLN, LINC00324, RHOV, LOC100128164, MAN2B1, METTL17, HECTD4, AFG2B, KATNAL2, SNORD76, TVP23A, ZDHHC21, PGM2, VPS9D1, FKBP1A-SDCBP2, DSCC1, P4HA2, ZNF552, GTF3C6, DNMT1, AK7, LOC220729, AATF, GOT1, ZNF672,
RWDD4, ZBTB17, TFDP2, VWA5B1, ESD, MRPS15, CDC123, PRKY, ZNF107, VPS4B, WDR33, PTS, TAF7, GGCX, ZNF880, NSUN2, NELFCD, MAP1S, C2CD2, USP5, GIN1, CFAP298, LBP, ZNF431, THUMPD1,
DDX3X, DAPK1, RNGTT, GLB1L, PORCN, TINF2, NSRP1, ZKSCAN3, C2orf15, RPL36AL, CDNF, TMEM39B, GPR143, DAP, LSR, SUGP1, STK35, ST8SIA3, S1PR1, COA1, PHF11, XRRA1, PTER, CLPX, RAB18,
GDF15, RPP25L, SPAG16, JPT1, CORO2B, MAPK9, COL9A3, TMEM67, DEPDC1B, TRAK2, PROM2, MAVS, TMEM186, ACER3, ZC3HAV1L, TWNK, SMG9, BRCA1, MYCBP, CNMD, IMMP2L, REM2, UBXN2A, MRM3, MFAP1,
SNRPB, QPRT, SART3, LDLRAD3, MICOS10, NKAPD1, C9orf40, SCFD1, LOC441242, HEXA-AS1, TAOK1, KCNJ13, UFSP1, GPR75-ASB3, UGDH, ADGRG1, ADCY6, SLC35D1, FBL, TUT4, ZNF30, JMJD1C, ANKRA2, ISG20, DUSP3,
ACTR2, AP4E1, PSMA3, PTGES3, TRAP1, ROGDI, MDM2, SPRTN, LOC100268168, CDCA7, WBP2, AASDHPPT, POLR3D, ILRUN, CIB1, QARS, SMG7, ISCA1, SRP68, RTN4, LEMD3, CLASP2, PRXL2C, MAP2K2, FZD4,
ZNF274, COQ8B, SOD1, RBAK, FAM13B, GNS, PRIM1, MIR3120, ENAH, CDK8, CAPZA1, TNFSF9, SNX29, ZNF346, KDM1B, KIF5B, ZNF473, PRKRIP1, PHF5A, HNRNPH2, MYH2, PSME3IP1, CCDC126, TRMT1L, SAT2,
UBE2Q2, TSNAX, PRSS23, LINC00612, TMCO1, KIF17, UBL7, NDUFA6, FAM111B, YES1, SAMTOR, CLGN, ABHD17C, SRSF5, TMEM230, SIRT5, AKAP8L, GDI1, DZIP1L, RPS6KA2, FAAP100, USP31, C19orf25, PIN4, CPT2,
EEF1B2, WDR83OS, TUBD1, MRPS16, TPGS2, FCSK, TANGO6, ZNF547, ADPRH, PPP2CA, PLEKHF2, USP38, ORAI2, SIRT3, LIPT1, RAD54L, THAP7, HDAC1, CCDC50, SLC10A1, MYL12A, HDDC2, COQ3, ZNF559-ZNF177, PSEN1,
FBXL6, SNORA13, IL17RE, AKT1S1, MSMO1, PIGU, NINL, PCDH7, ANAPC2, NUP214, IQCH, POLB, MIRLET7I, DRC9, SPTLC1, CADPS2, ATXN7L1, TSNARE1, CDK5RAP2, OTULINL, NFIL3, OSBPL9, SH3RF1, LIN54, SPG7,
CST11, UBE2W, COG6, VMA21, GCC2, ACVR2B, IKZF4, PARVA, VMA12, OPLAH, AIDA, WDR35, MTO1, CD46, TRIM32, AP1B1P1, SH3BGR, PPP2R3C, KLF3, APIP, SYS1-DBNDD2, PDXDC2P-NPIPB14P, CD9, SRD5A3, PRPSAP2,
CLEC4G, GNAS-AS1, MACIR, NELFA, TCTN1, STK16, C21orf91, NKPD1, FBXO8, KIF9, PXYLP1, SLC25A11, MANEA, UNKL, ETNK1, DPP8, BMS1, NOL8, UBR2, MRPL36, MRPS7, HDAC10, COX19, RRS1, PABPC4L,
SS18L1, AGAP1, IER5, RPAP1, NMRK2, STAT3, H2AC14, ZNF682, GLI4, TRAPPC10, ARMC5, CRCP, GFM2, COA6, CDK11A, METTL6, H3C8, LRRTM4, IDNK, MRPL9, TRAF3IP2-AS1, COL4A2, ASB16-AS1, KIDINS220, HSDL2,
KLHL9, ENTPD6, WDR37, PET117, RUNDC1, CMC2, EAF1, PARD6B, PPM1K, ZNF416, PALS2, AGBL3, NBN, TSPAN12, AUP1, AGMAT, CLDN3, UNC119, DNAAF8, COX7A2L, MSH3, FKTN, GPS1, COX17, SLC39A10,
TMEM255B, MED20, ZYG11B, AP3M2, ERGIC2, KNOP1, ARHGAP26, MACC1, VPS33A, TNFSF10, CYB5B, NUFIP1, MFN2, PCDHA4, EXOSC10, NUDT22, MDP1, HOOK1, AHR, NME3, ZNF252P, CASP4, ATP6V0A2, SPOPL, SCAND3,
PTEN, SORD, MED11, ADAM19, NXN, MZT2A, SLC26A2, ZBTB48, NOSIP, SLC4A7, RPUSD1, CERS6, SLC16A10, ELOB, ZNF594, CD209, NRIP1, HERC4, ENC1, DNAJB1, SOBP, LOC100507156, RHPN1-AS1, HNRNPA1P10, RBM4,
MARCHF8, PGAP4, GTF2H5, SNORD75, OSBPL7, ALG10, RBKS, ME1, CENPV, FOXO4, TMEM25, LINC00184, LOC389247, PET100, DCAF13, CLN5, GNGT2, GCH1, NOXA1, HEMK2, TFIP11, DOCK1, UBXN8, HMGN4, PCBD2,
MRPL2, ZNF160, INIP, CCDC59, CIAO2B, TENT2, CACNB2, CHPT1, RAB39A, SMIM15, RAET1K, CDCA5, WRNIP1, ARID4A, NCAPD2, PLRG1, FANCL, POT1, TFB2M, ZNF707, LOC100130451, PLCD3, ZNF678, DENND5A, YIPF3,
PRTFDC1, CHST11, ITGB3BP, ZFP14, FH, PI4KB, DSTYK, FIGNL1, ASTL, SLC35D4, MED10, IREB2, CHAD, ZNF420, ASRGL1, ZFP64, ZC3H13, NUP42, TIGD4, ARFIP2, UMPS, SLC18B1, NFKBIB, FIGN, KCNMB4,
OSGEPL1, VPS13C, CEP70, DOCK5, NFS1, ALKBH4, COX11, LRP11, ATAD2, GFUS, CHUK, DDX42, PGRMC1, LOC645513, NOP2, TTBK2, HGS, FASTKD4, UBE3A, SLC29A2, FANCB, ACTN4, MIR4757, LOC100130691, TRRAP,
MIR636, POGK, PHYKPL, KTN1, NIPSNAP3A, NBR1, BASP1-AS1, DMAP1, SRPRA, LOC100287015, FAM32A, GJB5, HS3ST3A1, UFL1, TTC23, TECR, GTF2F2, LOC375196, NRDC, PIMREG, CLDN4, PPIG, HELLS, RER1, RAMAC,
TYROBP, PCDHB15, PAOX, VPS8, TTC27, MTMR9, CEBPD, FKBP10, JRKL, ARMCX3, SAP30, ZNF284, RANBP6, GOLGA2, VPS50, EBPL, UFD1, CTH, VAV3, RABEP1, N4BP2L2, RAB27B, UHRF2, NDUFB8, PDLIM4,
CDC20, SUMO1P1, TTLL1, RILPL1, CEP164, ZNF670, PHB1, ZNF687, TMEM63C, MADD, UBE2Q2P1, THAP1, CDK2, CIAO3, CTNS, ZBTB35, DDX50, AGGF1, BCL6B, RBBP5, ANKS1B, MTF1, ERP44, METTL9, RPA3,
ZNF180, MIR497, TRIM56, ZMYND19, ADRB2, CABP1, SWSAP1, CRELD2, IGBP1, CLTCL1, ZFP1, CCDC24, MMACHC, APBB3, ABCC5, EGF, NUBPL, CD59, GPR157, TDP2, CALCRL, TOR2A, RRP12, DNAH6, CLDN19,
FAM50B, SNRPD1, RNF25, RAB1A, ARMCX1, PMS2, SMO, NDUFA13, LOC100506368, NADK2, ZCCHC7, TTC14, TMEM141, CDK12, MAGOH, KCNH2, GOLGA5, HMSD, FOXRED1, PLEKHA8P1, LINC00494, GMPR2, NDUFAF1, NDUFAF2, ITGA5,
SNORD58A, PRPF38B, MYCN, SPRED1, SHMT1, URGCP, ZNF875, SEZ6, SLC25A19, SLC4A11, LOC100130992, MICOS10-NBL1, MTX2, PMVK, RAB11B, ZC3H7A, AHSA1, APOL6, KLC1, TMTC2, FLOT2, CEP170B, SCARB2, ELAPOR2, SNRNP27,
GPS2, GK5, ZMYM2, CPSF3, MINDY4, MAPKAP1, AADAT, EPM2AIP1, ZNF263, METTL21A, ANKIB1, DNAJC28, ASTE1, RASSF9, RNU6ATAC, NAIF1, BTN2A3P, EXD1, PAM16, RAB10, DRAM1, TAF15, DGCR2, ATP5MJ, TMEM164,
PCYOX1, CPSF4L, LOC100507564, PRDM2, RAD17, LRRCC1, SMARCE1, SRSF3, INKA2, DROSHA, ZNF460, SNORD2, ANGPTL2, IGSF3, RMP64, MFAP3, PTDSS1, HACD2, EYA3, NANOG, RELA, TAX1BP3, PPP1R3F, ZNF254, ZSCAN12,
NEAT1, RNF19B, CSTPP1, EZH2, CPEB1, MED6, KIF2C, MKS1, GMEB2, FGD1, WDFY3, CFAP410, GALNT3, TBC1D22A, NME1, MPPED2, SSBP2, ARHGEF10L, EXOSC3, PIGQ, AKIP1, DGKE, CAV3, SNX7, TEX22,
MTERF1, TULP3, CYBA, CDC42SE2, ZNF350, RUNDC3A, ZNF470, SNRPE, NOLC1, SMC3, ACYP1, KIF15, CLIP3, POLD1, DMWD, PSMD14, RASGRP4, MSL3B, PARD3, TWSG1, GSE1, CMTM5, KLF6, NYNRIN, NSUN5,
TRAIP, TARS2, FANCA, CLMP, ALDH18A1, CD320, ADAMTS14, IDO2, HCG25, PHPT1, MAP2K1, ACSF2, COA5, TLE3, CYB5R2, BEX2, CKAP4, PDGFD, JMJD7, NAF1, SPIDR, KPNA4, HDHD2, SEC11C, ZNF789,
TMEM219, ABCD4, SPIN4, MOCS3, ZBED5, POLR3H, RECK, NDUFS8, MEAF6, JAK3, RECQL5, RNF6, STAMBP, SWAP70, FASTKD2, MSC, LATS2, EP400, RNF214, GPX4, STRA13, YDJC, GOLM2, MCPH1, HARS2,
CGRRF1, ZNF829, ABRACL, SUV39H2, PIR, RUSF1, XPR1, EFR3B, RBM43, UVSSA, ADRA2A, TIMM8A, RBIS, PRDM10-DT, PTAR1, NAP1L3, NBR2, CTDP1, DCPS, ZNF506, EWSR1, ZFP62, SMIM26, SYNJ1, BIN2,
GUK1, PIGV, EMC3, NSMAF, GART, POLR1C, ABCC8, HINT3, LNPEP, GTF2B, THBS1, TM2D1, ALG6, BTBD9, POGLUT1, SH2B3, OCIAD2, APEX2, MCCC2, CDIN1, MICU1, SLC25A33, TRAPPC1, WDR45, PRICKLE1,
RBM39, DCAF6, NUDT9, MIR4522, CFL1P1, TMED5, SDC2, ZNF749, YIPF4, ZMYM1, FAM20B, NUP133, YAP1, PHF1, KDSR, PEBP1, GTSE1, ASXL1, TMEM108, MOBP, RBM34, SUCLG1, FAM120C, PRPF8, VENTX,
PPP1R36, GDPD1, CCSER2, MPHOSPH8, SRPK2, TSACC, HTT, GPALPP1, THAP4, SNAPC2, ANKRD17, ZNF45, FUS, ZNF106, ZNF660, TMEM128, MISO1, LEO1, PCSK5, PEMT, RNF181, UBN2, SCN8A, FAM91A1, ACACA,
MMP16, FRG1, ADCK5, XKR7, CIMIP5, CAMSAP2, SRRM1, HACL2, DIAPH3, FUBP1, SAMM50, CLDN23, TRAF6, CAP1, LRRC40, PDIA5, SUCO, SEL1L3, GPATCH4, USP36, CNST, JMJD4, FBXL14, MCAT, TMEM143,
POP4, WDR86, UQCRC2, BTN2A1, RO60, ELOVL5, TFCP2, COX10, HS3ST3B1, RPGR, PRDX1, FAM161B, TLN1, SDF4, AHCTF1, ZNF621, APBA3, CLPP, CAMK2G, FAM8A1, LOC440700, PPIC, ST6GALNAC3, OSCP1, TAB3,
HMBS, NMI, UGCG, AGAP3, PRPF38A, PPAN-P2RY11, XPA, B3GNT1, MED16, MTMR1, PPIB, CC2D2B, PLEKHA4, MED18, LAMB1, RTCA, KLHL32, ANKK1, ARFGAP3, MYBBP1A, LIMA1, CD74, BUD23, RFWD3, SIRT1,
C5orf15, NDUFA5, FXR2, ARFGAP2, CHMP1B, ATG16L2, VDAC3, INPP5J, GSTP1, SPATA12, LONP1, MOAP1, DBNL, RPL30, ADAT1, ZFC3H1, NUDCD2, PRKCSH, C18ORF21, LOC100131564, RAD51D, ZNF35, ZFP2, HBEGF, MATN3,
LOC400620, YWHAB, ZNF630, ZNF714, KIAA1328, ZNF592, CCDC163, MAF1, RHBDD2, GNL3L, TRIP6, ZNF555, BLMH, CAPN11, IRF7, POLR2M, RABEPK, OSBP2, SF3B3, PDIA6, CXCL2, RASGEF1B, SMCR8, ETNPPL, PCYT1B,
JAK1, RNF139, TMEM41A, BTAF1, MZT1, EPB41L4A, CCDC15, HOMER3, LNPK, COA4, H6PD, UBE2V2, LMBR1, IL11RA, GALNT4, MON1A, ZNF2, USP13, LOC440600, ZNF419, SLC33A2, WTAP, FER1L5, BRAP, TASP1,
AMZ2, ZNF14, TMEM200B, EIF3I, NCOR1, PUDP, PIF1, ZW10, DAZAP2, HASPIN, SPAG5, SEC11A, EIF2S3, NUDT12, RNASET2, TRABD, ZDHHC6, RAVER2, MGAT2, ARL2BP, STK36, AOPEP, EFNB3, DONSON, ZNF605,
EEF2K, BTN2A2, CD276, FLVCR1, DZIP1, LSM14B, NTMT1, FIG4, ZBTB6, PPT1, ASB13, ZNF20, AQP11, WDR83, PTENP1, RNF13, CHST4, VRK3, PSMA3-AS1, TNRC6B, GSTO2, PXMP4, IGLON5, NAA50, NEURL2,
CCNB1, CBLC, MCRS1, CYP4V2, ACE, G6PC3, ABCC10, SPAST, FBXL4, VPS25, PVALB, SACK1B, MYNN, ZNF221, CHST14, SIRT6, VPS13A, NDUFB6, BTBD8, PPP1R3D, VKORC1L1, SEC23B, NRBP1, SPG21, CARMIL3,
TRDMT1, SEC61G, DCAF11, MAP3K11, ERC1, PPP1R16A, GPD1L, WASHC5, MIR4453HG, MNMIP1, PCMTD2, MRPL45P2, RETREG3, RAB8A, TEC, KCTD17, BRIX1, ARMC6, TMEM40, TYMSOS, UTP14A, DR1, RAVER1, GINS4, CHIC1,
KBTBD7, FXYD6, THOP1, SRL, CNOT6L, HSPE1, DYNC2H1, IARS2, TIMP4, DPYSL3, FGF14-IT1, ZNF26, ERCC6L, ACAD10, H4C15, AGO3, SNRPB2, PDCD11, COPS4, EXO1, ALG14, LINC01547, RPUSD3, PDE3A, BLVRB,
CCDC82, HNRNPC, DOCK11, MIR760, TVP23C-CDRT4, DHFR2, DCLRE1B, ZNF702P, EPS15L1, C1orf87, RABGAP1L, GPR19, DYNLT2, CCDC102B, SCAMP3, SERTAD3, PATL1, PACRG, FOXO3, SMARCC2, BRD3OS, HEXIM2, DRG2, PHF21A, GCSH,
RBFOX2, MPI, IKBKE, EAPP, ALKBH1, MME, DPP3, ABHD3, GTF2A2, QSOX2, SWI5, MYOZ3, CDCA7L, PDCD4, LCMT1, C6orf120, CRY1, NIF3L1, LRCH4, DGCR6, SMC2, DDX21, FGGY, SPATA13, TPX2,
DENND1A, GCFC2, DNA2, MT1F, GOLPH3, TERC, MGST2, WARS2, PRIMA1, LOC286059, ITPR2, NQO1, SPICE1, CSNK1G3, FDX2, RELL1, ZNF844, AARSD1, SEPTIN12, RBMX2, LOC642852, KIF3C, MON2, NDUFB11, SERINC4,
ADIPOR2, PDCD2, IDH3B, GRM3, BATF2, GYS1, ZFYVE27, MRPL3, TBC1D17, PSMA1, AGBL5, IRS2, ZNF300, SLC2A10, LIG3, SF1, ORMDL3, R3HDM1, SEMA5A, CTF1, EXOSC2, KCNH7, MIR3153, GINS3, MBIP,
NUDT18, BASP1, NCBP1, GOLGA3, H1-4, RSPH3, RHOB, EI24, C11orf71, RFC2, YY1AP1, SKP2, BYSL, ANAPC13, SLC16A13, ZNF571, MIR1539, S1PR2, ORMDL1, IBA57, P4HA1, CLASP1, SAE1, HYCC2, FADD,
CDKN3, SRSF1, LOC100289511, ZNF670-ZNF695, CAV1, EXD2, SLC36A1, PXT1, CIPC, PLEKHB2, PPP1R26, UXS1, RBM12, STARD4, TMEM144, CXCR4, ARPC4-TTLL3, FBXO16, DNAI4, ZSCAN26, USP15, FTO, AKAP11, NMUR2, WDR43,
PCNX4, ARL16, SNAP47, RHOT1, KLHL20, FBXO17, EIF3D, FRYL, ZNF44, METTL14, NR2C1, BTBD10, HMGCS1, B3GAT1, PLAAT1, GET4, ZNF777, ABHD14B, EIF2B2, COMMD1, BIRC5, MIR4754, PDHX, SPAG5-AS1, WNK3,
TSPAN2, NUF2, ALS2, PASK, ENOPH1, ISY1, POU2AF3, FA2H, KATNA1, B3GALNT2, CHCHD4, ZNF671, HMGN2, TRAPPC2L, SMG8, WDR53, LOC283856, ECRG4, STON1-GTF2A1L, TAS1R1, SMARCB1, RYBP, SOX15, MED9, SLITRK6,
IGF2BP1, ZNF582, ZNF16, CD177, TMEM121B, CIMAP3, ZNF142, NIT1, CALCOCO2, ZNF563, CDC27, ACOT1, PIGF, MIR4738, HEATR3, IFI27L2, UCHL3, TTI1, PPP1CB, EFTUD2, AIMP2, UBE2C, SSC4D, POMK, ARPC2,
LOC646762, KAT5, RHPN1, SYVN1, GNG5, MERTK, MRPL46, APOC1P1, EEFSEC, SNF8, NEU1, TCERG1, NAT10, PMEL, SNORD65, ZNF706, E2F2, CREB3, SMC1A, C2CD2L, SHKBP1, CIRSR, SFRP2, USP48, GSTT1,
GNPDA2, MXD3, SLC35H1, NDUFS5, STX12, PIBF1, IGSF9B, YY1, CLASRP, MAP3K21, KIF14, HSF1, MIR4781, STAT1, SH3GL3, RECQL, CFAP68, OMA1, ITFG2, SEPSECS, GLTPD2, NFATC3, INKA1, MIMS1, MAPK8IP3,
TOMM22, NCOA3, VMA22, TMEM91, LIAT1, TRNT1, DDB2, TBC1D15, GRWD1, UTP3, TMEM168, JRK, ITGB4, NUP155, ETF1, MVK, LAP3, MRNIP, PCLO, PTPN5, AP1G2, ZFR, MET, INO80B, ULK4,
RAB3D, SSNA1, PIGY, ZNF783, LYSMD3, RAD9A, KCND1, ZXDC, ZNF33B, CDCA8, PSMD5, TEX2, DMAC2L, HNRNPUL2-BSCL2, CTSF, CARF, NME1-NME2, RRP15, RALGAPA2, SMIM8, APOM, ARFIP1, MYO1D, C1orf74, LDOC1,
THNSL2, FUT2, PPM1D, DNAJC13, PPP1CC, FAABTP, TMEM74, AGBL4, ATG13, CRBN, ATP11A, GPBP1L1, RECQL4, CPSF2, ELMO3, HELQ, EXOSC4, SGTB, MBNL3, BMPR2, DTL, LMAN2L, LRRC8A, CCDC167, TMBIM6,
TAB1, MSX2P1, NAA40, PAXX, OTUD6B, NUP62, CDR2, PITHD1, SDF2, SMG5, MLX, ANKRD33, IFT70B, GLMP, TMEM87A, ZSCAN32, ACBD5, MPV17, SNORD101, ANXA6, ULBP1, OAS3, NOM1, TSLIG2, SCAF8,
GALNT11, IFT52, LOC339874, KLC2, ATP1A1-AS1, ME2, GPN3, KIAA1191, CPZ, DTWD1, MRPL33, BAG3, ZNF264, ICAM3, SIRAL2, GBF1, SNORD64, SLC38A10, PLA2R1, SLC27A3, WDR7, ZNF684, TMEM192, ATP6AP2, TMEM106A,
GNG4, CCNH, DICER1, PEAK1, FHOD1, POC1A, MEAK7, GAB1, KLHL21, AP3M1, PSKH1, FBXL3, ZNF613, DDX19A, OTUD1, CYTH3, ITGB1, IPMK, PPP4R4, USP14, KMT5A, CDA, UQCRFS1, SUMO3, MRPL21,
CKLF-CMTM1, HMGCL, ERBB3, STYXL2, NID1, SLC20A2, EFEMP2, WDR62, ERLEC1, RBM33, MTG1, ARHGAP1, ENTPD3-AS1, BCKDK, TMX2-CTNND1, PPIE, TCL1B, POLR3A, NDUFB7, KLHL27, EAF2, ZKSCAN2, USP4, LINC00471, ATP11B,
SYCP2L, GLT8D1, DUSP11, RPL7L1, BANF1, RPL26, UQCC2, ANK3, PROX1, IFNGR2, RAB22A, TRIB3, POLH, INSIG1, SGCB, CWF19L2, PNKD, XPO5, ZNF709, C1orf50, RAP1A, PHOSPHO2-KLHL23, PNPO, MBTPS1, HEXIM1,
RABGAP1, PSMA6, GPRIN3, NAA16, MRPL45, HMGN1, HTR2A, GON7, M6PR, COG8, UBE2T, CUTC, ARV1, TULP2, TRPC1, AMN1, DDX47, PRXL2B, SLC8B1, EBP, COG2, TDRKH, MEIS2, TIMM17B, H2BC14,
TPGS1, NCAPH2, WDR44, PAK1IP1, THG1L, SYN3, CDAN1, MPLKIP, SLC25A12, SLC44A3, TPST1, DNAJB9, ZNF485, NOL9, AP1S3, ECHDC1, QTRT1, LOC728613, XRN2, FOXRED2, CMTR2, ATP23, PEX11G, BOLA3-DT, PJVK,
PELI3, ADAMTS16, BMP4, MED26, EIF3G, DDX52, SAFB, MAD1L1, TMUB2, RPL10, APBB1, LARS2, MAP2K4, TADA1, ZER1, ATG12, PIK3R5, SLC35D2, ABHD2, SLC25A5, GABPB2, TBC1D8B, MEF2D, AURKA, R3HCC1L,
CSTF2, ABCF2, RIT1, MAST2, C11orf52, CTNNB1, HECTD1, SLK, PPIL1, DNAJC25, RBP1, HMGB3, ZNF397, DCAKD, NUDT16L2P, PUM1, MAP3K8, ARIH2OS, ASCC1, AQR, RABL3, ATP5MF, KCNIP4, RIBC1, DYNLRB2,
ZNF830, MFAP2, XRCC6, THAP10, LSM10, CEP43, TARDBP, RAB39B, CCNB2, ABITRAM, SUPT16H, DEDD, NEK11, ZNF222, TMEM97, RASSF7, PLEK2, MIR1282, SHD, TUBB2A, MIR3678, MIR31HG, BDNF-AS, PEX3, SNX21,
OPN3, USE1, BRMS1, IFT22, PRELID3B, H2AC25, PDAP1, TIMELESS, TRIM44, PTCD2, MTRFR, FLJ39080, LOC643339, ZNF442, ZNF426, MYO5C, DERA, SPRYD7, CSNK2A1, NUP160, FEZ2, XKR8, LOC100130987, CDC34, COPS3,
PEX7, METTL18, GOLT1B, ING5, C16orf95, PON2, H2BC18, DIRAS1, APEX1, BSN-DT, C2orf42, CAND2, MAPK14, PIH1D2, MSRB2, DHX8, METTL5, LIAS, CLK4, PEX12, DDX12P, CIT, WSB1, ZNF850, PLXDC2,
MAPK3
